Organism: Homo sapiens
Source: Enrichr library BioPlex 2017
Set type: proteins that physically interact with the named protein or belong to its complex
Resource: http://bioplex.hms.harvard.edu/

Genes (10):
- REG4 (regenerating family member 4)
- DEFB127 (defensin beta 127)
- SPRING1 (SREBF pathway regulator in golgi 1)
- DKKL1 (dickkopf like acrosomal protein 1)
- DEFA5 (defensin alpha 5)
- FUT1 (fucosyltransferase 1 (H blood group))
- SPINK4 (serine peptidase inhibitor Kazal type 4)
- TMEM25 (transmembrane protein 25)
- MGAT4C (MGAT4 family member C)
- AVP (arginine vasopressin)

Set: HTRA1
